intracellular signal transduction
Homo sapiens, miEAA, miRPathDB GO Biological process mature

microRNAs (108):
hsa-let-7c-5p hsa-miR-1-3p hsa-miR-101-3p hsa-miR-103a-3p hsa-miR-106a-5p hsa-miR-106b-5p hsa-miR-107 hsa-miR-124-3p hsa-miR-125a-5p hsa-miR-125b-5p hsa-miR-126-3p hsa-miR-128-3p hsa-miR-130a-3p hsa-miR-130b-3p hsa-miR-132-3p hsa-miR-133b hsa-miR-1343-5p hsa-miR-135a-5p hsa-miR-138-5p hsa-miR-139-5p hsa-miR-140-5p hsa-miR-141-3p hsa-miR-144-3p hsa-miR-145-5p hsa-miR-146a-5p
hsa-miR-148a-3p hsa-miR-148b-3p hsa-miR-152-3p hsa-miR-153-3p hsa-miR-155-5p hsa-miR-15a-5p hsa-miR-15b-5p hsa-miR-16-5p hsa-miR-17-5p hsa-miR-181a-5p hsa-miR-181b-5p hsa-miR-182-5p hsa-miR-183-5p hsa-miR-185-5p hsa-miR-186-5p hsa-miR-193a-3p hsa-miR-193b-3p hsa-miR-194-5p hsa-miR-195-5p hsa-miR-199a-3p hsa-miR-199a-5p hsa-miR-19a-3p hsa-miR-19b-3p hsa-miR-200a-3p hsa-miR-200b-3p
hsa-miR-200c-3p hsa-miR-203a-3p hsa-miR-204-5p hsa-miR-205-5p hsa-miR-206 hsa-miR-20a-5p hsa-miR-20b-5p hsa-miR-21-5p hsa-miR-212-3p hsa-miR-214-3p hsa-miR-218-5p hsa-miR-22-3p hsa-miR-221-3p hsa-miR-223-3p hsa-miR-23b-3p hsa-miR-26a-5p hsa-miR-27a-3p hsa-miR-27b-3p hsa-miR-29a-3p hsa-miR-29b-3p hsa-miR-29c-3p hsa-miR-300 hsa-miR-30c-5p hsa-miR-31-5p hsa-miR-331-3p
hsa-miR-34a-5p hsa-miR-34c-5p hsa-miR-3659 hsa-miR-3690 hsa-miR-376c-3p hsa-miR-381-3p hsa-miR-424-5p hsa-miR-429 hsa-miR-448 hsa-miR-451a hsa-miR-494-3p hsa-miR-497-5p hsa-miR-503-5p hsa-miR-519d-3p hsa-miR-574-3p hsa-miR-625-3p hsa-miR-625-5p hsa-miR-663a hsa-miR-6731-5p hsa-miR-6732-5p hsa-miR-6838-5p hsa-miR-708-5p hsa-miR-744-5p hsa-miR-8085 hsa-miR-892b
hsa-miR-9-5p hsa-miR-92a-2-5p hsa-miR-92a-3p hsa-miR-93-5p hsa-miR-939-5p hsa-miR-96-5p hsa-miR-98-5p hsa-miR-99a-5p
